Organism: Homo sapiens
Source: miEAA, GO Annotations indirect mature

microRNAs (141):
- hsa-miR-4801
- hsa-miR-4692
- hsa-miR-520b-3p
- hsa-miR-520d-3p
- hsa-miR-4644
- hsa-miR-486-3p
- hsa-miR-6844
- hsa-miR-874-3p
- hsa-miR-4514
- hsa-miR-6721-5p
- hsa-miR-7161-5p
- hsa-miR-4731-3p
- hsa-miR-7106-5p
- hsa-miR-514a-3p
- hsa-miR-20a-5p
- hsa-miR-636
- hsa-miR-8087
- hsa-miR-34a-5p
- hsa-miR-26a-5p
- hsa-miR-4796-3p
- hsa-miR-520h
- hsa-miR-4524b-3p
- hsa-miR-373-3p
- hsa-miR-519d-3p
- hsa-miR-519e-3p
- hsa-miR-514b-3p
- hsa-miR-6778-3p
- hsa-miR-92a-3p
- hsa-miR-4685-3p
- hsa-miR-615-3p
- hsa-miR-302b-3p
- hsa-miR-302c-3p
- hsa-miR-676-3p
- hsa-miR-34c-5p
- hsa-miR-1914-5p
- hsa-miR-3926
- hsa-miR-3675-3p
- hsa-miR-3135b
- hsa-miR-195-5p
- hsa-miR-320a-3p
- hsa-miR-139-3p
- hsa-let-7e-5p
- hsa-miR-33b-3p
- hsa-miR-548s
- hsa-miR-302a-3p
- hsa-miR-2355-3p
- hsa-miR-6808-5p
- hsa-miR-627-3p
- hsa-miR-548q
- hsa-miR-520e-3p
- hsa-miR-4312
- hsa-miR-515-3p
- hsa-miR-215-5p
- hsa-miR-766-5p
- hsa-miR-192-5p
- hsa-miR-1-3p
- hsa-miR-6729-5p
- hsa-miR-6829-3p
- hsa-miR-1305
- hsa-miR-99b-5p
- hsa-miR-527
- hsa-miR-4306
- hsa-miR-4781-5p
- hsa-miR-4287
- hsa-miR-155-5p
- hsa-miR-93-5p
- hsa-miR-8084
- hsa-miR-5697
- hsa-miR-3692-5p
- hsa-miR-3157-3p
- hsa-miR-548az-5p
- hsa-miR-499b-3p
- hsa-miR-940
- hsa-miR-4275
- hsa-miR-6077
- hsa-miR-1297
- hsa-miR-372-3p
- hsa-miR-548u
- hsa-miR-1228-5p
- hsa-let-7a-5p
- hsa-miR-551b-5p
- hsa-miR-20b-5p
- hsa-miR-518a-5p
- hsa-miR-6079
- hsa-miR-342-5p
- hsa-miR-3677-5p
- hsa-miR-6741-5p
- hsa-miR-4269
- hsa-miR-8063
- hsa-let-7b-5p
- hsa-miR-302d-3p
- hsa-miR-218-5p
- hsa-miR-4465
- hsa-miR-520f-3p
- hsa-miR-4706
- hsa-miR-9-5p
- hsa-miR-4772-3p
- hsa-miR-548t-5p
- hsa-miR-106a-5p
- hsa-miR-26b-5p
- hsa-miR-6886-3p
- hsa-miR-498-5p
- hsa-miR-589-3p
- hsa-miR-938
- hsa-miR-571
- hsa-miR-92b-3p
- hsa-miR-4527
- hsa-miR-520g-3p
- hsa-miR-7-5p
- hsa-miR-2276-3p
- hsa-miR-877-3p
- hsa-miR-193b-3p
- hsa-miR-106b-5p
- hsa-miR-6503-5p
- hsa-miR-185-5p
- hsa-miR-331-3p
- hsa-miR-4793-5p
- hsa-miR-17-5p
- hsa-miR-4684-5p
- hsa-miR-1915-5p
- hsa-miR-302e
- hsa-miR-526b-3p
- hsa-miR-4428
- hsa-miR-423-3p
- hsa-miR-6791-3p
- hsa-miR-6836-3p
- hsa-miR-520a-3p
- hsa-miR-223-3p
- hsa-miR-1301-3p
- hsa-miR-499a-3p
- hsa-miR-520c-3p
- hsa-miR-6715b-5p
- hsa-miR-6893-5p
- hsa-miR-6825-5p
- hsa-miR-145-5p
- hsa-miR-4649-5p
- hsa-miR-4444
- hsa-miR-31-5p
- hsa-miR-32-5p
- hsa-miR-548c-3p
- hsa-miR-1287-5p

microRNA set: axolemma (GO:0030673)
